Organism: Homo sapiens
Source: miEAA, NPInter mature

microRNAs (42):
- hsa-miR-512-3p
- hsa-miR-495-3p
- hsa-miR-520a-3p
- hsa-miR-3681-3p
- hsa-miR-27b-3p
- hsa-miR-221-3p
- hsa-miR-185-3p
- hsa-miR-142-3p
- hsa-miR-3169
- hsa-miR-212-3p
- hsa-miR-205-3p
- hsa-miR-1264
- hsa-miR-198
- hsa-miR-199a-3p
- hsa-miR-543
- hsa-miR-494-3p
- hsa-miR-641
- hsa-miR-96-3p
- hsa-miR-511-5p
- hsa-miR-513a-3p
- hsa-miR-297
- hsa-miR-132-3p
- hsa-miR-548u
- hsa-miR-628-3p
- hsa-miR-924
- hsa-miR-339-3p
- hsa-miR-302b-3p
- hsa-miR-4306
- hsa-miR-199b-3p
- hsa-miR-216a-3p
- hsa-miR-302d-3p
- hsa-miR-525-3p
- hsa-miR-3129-5p
- hsa-miR-1228-3p
- hsa-miR-622
- hsa-miR-654-3p
- hsa-miR-632
- hsa-miR-4288
- hsa-miR-3121-3p
- hsa-miR-27a-3p
- hsa-miR-30d-3p
- hsa-miR-128-3p

microRNA set: NR2F6
